# abnormal de novo SAGA complex assembly

Organism: Schizosaccharomyces pombe
Source: PomBase single-locus phenotype annotations

A cellular process phenotype observed in the vegetative growth phase of the life cycle in which de novo assembly of the SAGA complex is abnormal.

Genes whose perturbation gives this phenotype (2):
- hsp90 (Hsp90 chaperone): git10-201 (amino_acid_mutation, Not assayed or wild type, Co-immunoprecipitation experiment) PMID:31748520
- tel2 (TTT co-chaperone complex LRR repeat subunit Tel2): tel2-AID (fusion_or_chimera, Knockdown, Co-immunoprecipitation experiment) PMID:31748520

Identifier: FYPO:0008117
Parent terms: is a abnormal protein-containing complex assembly
